# ZNF611 (zinc finger protein 611)

Organism: Homo sapiens
Source: ChEA3 tissue library, ovary
Content: genes co-expressed with the factor in samples of this tissue

Co-expressed genes (300):
ZNF480, HTRA4, PRELID2, CPQ, RP4-635A23.4, PTMAP3, HSP90AB7P, AC004945.1, SLFN12L, ZNF836, GOLPH3L, PHKA1P1, DRC3, ZNF736, SMIM8, SLC24A2, RP11-2H8.4, ZNF630, SIN3A, CTD-2593A12.4, OR5AP2, PPP1R3C, SYT14P1, FAM47E, NMNAT1P5,
FAM90A22, RP11-457K10.2, MTND1P29, RP3-437C15.1, RP11-351I21.7, PTMAP6, RP11-795H16.2, RP11-420H19.2, RP11-266K4.1, KLHL38, TRBV5-2, NPHP1, FMO8P, TRBVA, SDCBPP1, DR1, ZNF66, NANOGP1, AC006116.22, ALG1L8P, ST13P20, RPL22P11, HMGB3P27, PCDHGB6, RDH8,
C9orf85, LTV1P1, TPH2, ATP10B, ZRSR2P1, LA16C-60G3.8, DPPA2P4, ADAM32, MTND5P28, HSPE1P10, AMER3, RPL19P18, RP11-271C24.3, RP11-687F6.4, RP11-535M15.2, RP11-340I6.6, RP11-334E6.2, AC005822.1, CDKAL1, HSPD1P9, ARHGAP42P4, FRG2C, TBC1D8B, BANF2, AC013470.8,
AC006427.2, SPATA6L, CTAGE9, AC012501.3, ZNF620, SETP9, LEP, RP5-1198O20.5, GAN, RP11-363H12.1, OR7E94P, CABLES1, RNF5P1, RP11-185N2.1, ZNF280D, CTD-2013N17.1, RPS6P2, NOPCHAP1, ALG14, ZNF121, SLC28A2, RPL5P14, GFAP, CYP20A1, POGLUT2P1,
ACMSD, NKAP, FAM184A, AC005251.3, RP11-307A17.2, ADGRD2, AS3MT, CTB-134H23.3, AC073264.10, CTD-2012J19.1, DNAJC17, UGGT2, ASB3, DNTTIP2, ZBTB8A, CTC-543D15.1, ZNF808, RP11-451O13.1, CYB5R5, ZNF559-ZNF177, TMEM106B, PMS2P9, RP11-480G7.2, AC115115.4, HELB,
LAMTOR3P2, GUSBP5, OR2A2, VIRMA, ZNF813, ZFP14, ODF2L, CHRND, KCNIP2, USP8, TMEM170A, BCLAF3, AP4S1, ZBTB25, NDUFB5P1, STMN4, AC007325.3, AC023491.1, RASGEF1A, ANGPTL1, TPRXL, FSIP2, SP1, ZNF169, ZNF785,
BRAFP1, ZNF397, IFT54, RBM44, RP11-668G10.2, MTX2, BCL2L14, ZNF28, SMIM31, KRTAP5-7, CYSLTR1, FAM161B, NLRP8, TOGARAM2, RP11-211A18.2, RP11-894J14.5, SNX25P1, RP11-276H19.4, EXOC1, DUSP11, UBE2Q2P10, LRRC19, RTN3P1, RP11-357G3.2, PRR19,
RNF217, L2HGDH, RUFY2, MTMR7, ZNF487, TMEM45A, ZYG11B, RNPC3, MPV17L, SRL, GDPGP1, ZNF383, THAP6, RP11-346M5.1, DNAL1, RP11-989E6.11, TARS3, NAT8, OPHN1, AC092646.2, ADAMTSL3, KDM3A, AC016691.2, EVC2, PPBP,
GOLGA2P3Y, PAXIP1, RPAP2, WDPCP, RP11-14J7.7, ATP5F1AP10, CCDC90B, TCEAL2, FAM241A, PTPRZ1, STK33, SFT2D2, NEDD4, NCR2, ZNF718, P2RX4, RP5-1121H13.1, TREML1, NMD3P1, TIGD1, KLB, RP11-46A10.6, RP11-1360M22.10, ATM, ZNF701,
FAM135A, TXK, OR7E105P, NDUFAF6, ZNF415, FAM90A13, RP11-325M4.2, MYMK, MR1, TMEM132D, RANP7, AC113404.1, GPATCH2, HLA-T, RP11-478L17.1, OR56A4, CCDC54, USP17L5, SLC6A4, OR5J1P, ALG1L6P, IFI16, VCPIP1, RAD17P1, USP17L27,
USP17L28, USP17L29, USP17L30, RP3-341D10.1, RIMKLA, ANXA2P1, ARSFP1, USP17L21, SHPRH, NPM1P27, CTD-2014N11.1, CTSL3P, TSNAXIP1, MIPOL1, SLC66A1LP, GPR157, RP1-281H8.3, RP11-552O4.2, PPFIBP1, FRG2, RP11-404P21.8, CLN5, UCMA, WWP1P1, RNF125,
KRT16P4, SYF2P2, RP11-164N20.2, EPC1, MTCYBP31, RP11-334A14.2, MOXD1, CCDC163, ARAP1, RP11-134N8.2, MAS1LP2, FAM86EP, CHD9, SLX9P1, AC073465.2, SEPHS1P1, RP11-297L17.6, ZFP37, SRP68P2, SCAI, RPS4XP10, CBLB, CTD-2267G17.2, PXMP4, RAP1AP
